decreased splenocyte number
Mus musculus (genes given as human orthologs), Harmonizome dataset MPO Gene-Phenotype Associations

reduction in the expected number of cells of the spleen (Mammalian Phenotype Ontology, MP_0009339)

Link: http://www.informatics.jax.org/searches/Phat.cgi?id=MP:0009339
Set type: phenotype
Association: gene-phenotype associations from phenotyping studies of knockout mice
Measurement: association by various assays depending on phenotype

Genes (23):
MTOR, BTK, ZFP36L2, STAT5A, RNF8, DCLRE1C, CD34, LIG4, APC, STAT5B, FOS, LEPR, LEP, AKAP13, RFTN1, ZEB1, BLNK, ATM, THEMIS, PATZ1, FLT3, IKZF1, TWSG1
